Organism: Mus musculus
Source: MSigDB 2026.2.Mm, GO molecular function

Members (5):
- Acadm (acyl-Coenzyme A dehydrogenase, medium chain)
- Acadvl (acyl-Coenzyme A dehydrogenase, very long chain)
- Acad11 (acyl-Coenzyme A dehydrogenase family, member 11)
- Acadl (acyl-Coenzyme A dehydrogenase, long-chain)
- Acad9 (acyl-Coenzyme A dehydrogenase family, member 9)

Set: GOMF_LONG_CHAIN_FATTY_ACYL_COA_DEHYDROGENASE_ACTIVITY
long-chain fatty acyl-CoA dehydrogenase activity
Exact source: GO:0004466
